Organism: Homo sapiens
Source: KEA3, HIPPIE library
Content: binding partners from HIPPIE

Interacting proteins (20):
EFNA5, RASA1, EFNA2, EFNA4, HCK, EFNA1, DUSP21, EPHA7, FYN, PKM, CDK5, FGR, TSPAN3, EFNA3, STAT3, NFKB1, ABL1, SRC, NEDD4, EFNB2

Kinase: EPHA5 (EPH receptor A5)
